Transcription factor: IRX1 (iroquois homeobox 1)
Species: Homo sapiens
Database: ChEA3 tissue library, retina
Content: genes co-expressed with the factor in samples of this tissue

Co-expressed genes (300):
NACAD, SNCG, PRPH, KNDC1, CCDC184, GNG3, TPPP3, ANKRD65, GPR149, HSPA12A, TAGLN3, PPP1R1C, APBA1, RAB6B, LRFN5, FRS3, KIF3C, SCRT1, ADAP1, KIF5A, ANK1, CPLX2, ADD2, RET, NRN1,
VWC2, LGI2, BSN, EBF1, MAPK10, SPTSSB, TMEM163, SLC17A6, SYT3, VAMP1, NEFL, DPYSL2, TRH, PALM3, SULT4A1, TTC9B, CLCN6, CEND1, TUBB2A, CHST8, AKAIN1, RUSC1, FABP3, BMERB1, PTH1R,
PNMA3, NYAP1, ACHE, AKAP6, RP11-554D14.4, BASP1, RIT2, CHRNA4, NEFM, CLEC2L, CRYGEP, SYN3, SH3BGRL2, FAM219A, CPLX1, ABLIM2, KCNC2, RAB15, SYT13, SCN1B, SYN2, PHF24, VSNL1, LGI3, NEFH,
EPB41L1, HS6ST3, PTPRN2, DMTN, NMNAT2, RBFOX3, YPEL4, F7, KLC1, PVALB, KCNC1, SYT7, L1CAM, SV2C, ZDHHC19, SPTB, IRX2, HAPLN4, GAPDHP36, CDKN2D, EPB41L3, ATP6V1G2, DGCR5, SOBP, STX1B,
CAMK2N2, ANKRD24, DIRAS1, DPYSL5, YWHAH, GRIN1, RIMKLA, SUSD4, DCTN1, SLC45A1, PLEKHA6, SV2A, LINGO1, TTC39A, APBB1, OLFM1, IGLON5, TRPM2, NSG1, TRIM3, SYNGR3, EFR3B, PRMT8, CLVS2, GPR153,
RASGRP2, MAP7D2, ACOT7, SLC24A3, CALB2, ADGRA1, TSGA10IP, CPNE9, NDRG4, SCN8A, KCNH7, FAIM2, MAP1A, HIPK4, RTN1, OR13E1P, MAPK8IP2, CLIP3, RAB3C, CCER2, SCRT2, RUNDC3A, FAM131B, LANCL3, PRUNE2,
GDI1, SPMIP6, CHRNA6, NCDN, C11orf96, SYT2, KCNA2, B3GAT1, CHRNB3, FKBP1B, PNMA6A, BARHL2, SERP2, PABPC1L2B, FBLL1, CALM3, RP11-113D6.3, SPMIP7, INPP5J, CHRNB2, MRGPRG, MAP6, MYADML2, DPP6, POU4F3,
GNAO1, ANK2, MARCHF3, GLT1D1, SLC17A8, GALNT9, MAPK8IP1, CACNG2, ASPDH, MARCHF11, AC000041.10, LYNX1, RTN3, PPP2R5B, GAREM2, CAMTA1, TCEAL6, CACNB1, MRGPRX4, CFAP95, RAB3A, RTN2, ARHGDIG, AC007557.5, ACTL6B,
CSDC2, TPPP, MEIS3, RP11-812D23.1, NRXN2, PCP4L1, CALY, RAB11FIP4, KCNK9, INA, GPR12, SMIM18, FABP6, VSTM2L, MRFAP1L1, DPYSL4, TDRD10, EPHA6, MYT1L, SDR39U1, KCNH2, ECE2, GDAP1L1, AC006978.6, APBB3,
SNAP91, METTL21C, NFASC, TUNAR, RP11-96L14.7, CTNND2, SPOCK2, CCDC136, SYN1, ANK3, SMIM45, UNC5A, AGTR2, FSD1, SCN1A, CX3CL1, RGS7, CNTFR, ASCL4, DTX1, NAT16, RP11-1053O12.1, POU3F1, CHGB, SAMD14,
CNTNAP5, GABBR1, PHACTR1, NTRK1, BSCL2, KCNQ2, OR51I1, JPH4, IRX2-DT, SLIT1, PGBD4P4, MAPK8IP3, BAALC, UBBP2, PIP4P1, MAST1, SIX6, SPSB4, CDK14, FAXC, TUSC2, TMEM151B, RP11-548K12.3, GPR158, PHYHIP,
PHYHIPL, HMGB1P47, LRRC10B, RALYL, PPP2R2C, ATP13A2, RBPMS2, CCDC92, INSRR, TCEAL5, HTR5A, MCF2, LGALS8, KCNA4, MRAP2, TMEM61, OR2B4P, RCAN2, STXBP1, CORO2B, PSMC1P13, BCAN, FERD3L, SEPTIN5, FXYD6-FXYD2
